Gene set: Giant mammary hamartoma
Species: Homo sapiens
Database: Enrichr library Rare Diseases AutoRIF ARCHS4 Predictions
Set type: genes associated with a disease
Resource: https://amp.pharm.mssm.edu/geneshot/

Genes (200):
CHD3, SETD1A, WDR6, PPP6R1, HNRNPL, ATN1, CDC42BPB, ULK1, TRAF7, RP11-958N24.1, ZC3H7B, GIT1, ACAP3, BAZ2A, KHSRP, RP11-1212A22.1, MYBBP1A, MROH1, CRAMP1, NUMA1, HECTD4, KMT2B, ZSWIM8, ATXN7L3, TAOK2,
SNRNP200, RANGAP1, PBX2, SUPT5H, MAST2, DYNC1H1, EIF4G1, ILF3, PPP1R9B, NISCH, EP400, BAG6, CAMTA2, CEP170B, PIP5K1C, ANKRD52, AKT1, PLXNB2, AP3D1, GTF3C1, SEC16A, TRIM28, TNPO2, TMEM259, DAB2IP,
PHRF1, SNRNP70, PHF2, EXOC7, LARP1, PCNX3, HUWE1, PI4KA, PKD1P1, ERF, ZNF592, GCN1, MTA1, TMEM63B, ADD1, HERC2, REXO1, CCAR2, CLUH, TOM1L2, DNM2, RPTOR, PPP6R2, SMARCD1, CABIN1,
CCDC85C, SBF1, USP19, NCOR2, CPSF1, UPF1, NOP9, INTS3, ACIN1, TNK2, ADGRL1, CSNK1G2, MAPKBP1, PKD1, NPIPA1, SCRIB, RAI1, PIEZO1, SRRM2, XAB2, CHD4, NEURL4, GARIN4, TCF20, SF1,
HTT, CARM1, KDM5C, SYNGAP1, ANAPC2, SELENON, TBC1D9B, ZDHHC8, SMG5, U2AF2, SRCAP, HCFC1, MAZ, PPP1R12C, RAB11FIP5, MLLT6, BTBD2, MINK1, HNRNPUL1, LZTS2, DVL1, LMNTD2, INTS1, POM121, RALGDS,
GANAB, MIB2, SYMPK, ATXN2L, MAN2C1, PLXNB1, ARHGAP35, VARS1, TAF1C, CUL9, BCAR1, MCM3AP, DCAF15, SH3GLB2, PTPN23, SPEM1, LAMA5, BLTP2, WDTC1, ARFGAP1, LENG8, CIC, SREBF2, INPPL1, HDLBP,
GAK, CAD, NACC1, PRRC2A, TRRAP, PRPF8, SCAF1, PRR12, SGSM2, GBF1, LDB1, UBR4, PKD1P5, FBXL19, PLCG1, FBRS, PRRC2B, AKAP8L, MTSS2, ABL1, SKI, PKD1P6, HDAC7, RERE, CICP14,
MAPK8IP3, KLC2, SPTBN2, POLE, PTPRS, BRD2, SLC4A2, HIRA, KMT2D, POLR2A, EEF2, UBTF, STRN4, ZMIZ2, TNRC18, AKAP1, SPTAN1, MPRIP, CNOT3, SIN3B, CAPN15, UBA1, MEGF8, SF3A2, SUPT6H
